extrahepatic cholestasis
Mus musculus, Mouse Genome Informatics, Mammalian Phenotype annotations of single-gene genotypes

impairment of bile flow in the large bile ducts by mechanical obstruction or stricture due to benign or malignant process

Identifier: MP:0005414
Synonyms: extrahepatic bile duct obstruction; extrahepatic bile stasis; extrahepatic biliary stasis
Parent terms: is a cholestasis

Genes whose perturbation gives this phenotype (1):
- Sox17 (SRY (sex determining region Y)-box 17): Sox17<tm1Ysk>/Sox17<+> PMID:23293295
